GO term: mast cell degranulation
Species: Macaca mulatta
Database: Gene Ontology annotations
Description: The regulated exocytosis of secretory granules containing preformed mediators such as histamine, serotonin, and neutral proteases by a mast cell.
Identifier: GO:0043303
Synonyms: mast cell granule exocytosis
Parent terms: is a lysosome localization; is a leukocyte degranulation; is a establishment of organelle localization; part of mast cell activation involved in immune response; part of mast cell mediated immunity
Child terms with annotated genes: serotonin secretion by mast cell (1); histamine secretion by mast cell (2)
Aspect: biological process
Evidence codes: IBA biological aspect of ancestor; IEA electronic annotation; ISS sequence or structural similarity

Genes annotated directly (2):
- CLNK (cytokine dependent hematopoietic cell linker): involved in, IBA; IEA
- MRGPRX2 (MAS related GPR family member X2): involved in, ISS

Genes annotated directly: involved in, IEA (8):
FCER1A, GNAI1, GNAQ, GRP, KIT, NR4A3, RAB44, SCN11A

Further genes annotated to more specific terms (2):
SLC18A2, SNAP23
